Organism: Homo sapiens
Source: Enrichr library PhenGenI Association 2021
Set type: genes mapped to variants associated with a trait
Resource: https://www.ncbi.nlm.nih.gov/gap/phegeni

Genes (19):
TBC1D19, SATB2, TGFA-IT1, PLCL1, RASGRF2, TGFA, STIM2, SMARCA2, CCKAR, COL8A1, RNA5SP279, MCC, LOC101929199, MIR148A, MRPL51P1, EIF4G3, SNTG1, NFE2L3, ACTG1P13

Gene set: Prefrontal Cortex
